glycogen metabolic process
Homo sapiens, miEAA, miRPathDB GO Biological process mature

microRNAs (3):
hsa-miR-126-3p hsa-miR-184 hsa-miR-339-3p
